# RISC complex assembly

Organism: Xenopus tropicalis
Source: Gene Ontology annotations
Aspect: biological process
Evidence codes: IEA electronic annotation; ISS sequence or structural similarity

The process in which a single-stranded small RNA is incorporated within the RNA-initiated silencing complex (RISC). The assembly includes the maturation of the small RNA, the stabilization of the complex by accessory proteins of the RISC complex, duplex separation and the release of the second strand, forming a base-pairing complement complex that mediates gene silencing by small RNA.

Genes annotated directly (2):
- clp1 (cleavage factor polyribonucleotide kinase subunit 1): acts upstream of or within, ISS; IEA
- tarbp2 (TARBP2 subunit of RISC loading complex): acts upstream of or within, IEA

Identifier: GO:0070922
Parent terms: is a protein-RNA complex assembly; part of regulatory ncRNA-mediated gene silencing
